GO term: hyaluronic acid binding
Species: Canis lupus familiaris
Database: Gene Ontology annotations
Description: Binding to hyaluronic acid, a polymer composed of repeating dimeric units of glucuronic acid and N-acetyl glucosamine.
Identifier: GO:0005540
Synonyms: hyaluronan binding
Parent terms: is a carboxylic acid binding
Aspect: molecular function
Evidence codes: IBA biological aspect of ancestor; IEA electronic annotation

Genes annotated directly (4):
- CD44 (CD44 molecule): enables, IEA; IBA
- IMPG2 (interphotoreceptor matrix proteoglycan 2): enables, IBA; IEA
- LAYN (layilin): enables, IBA; IEA
- LYVE1 (lymphatic vessel endothelial hyaluronan receptor 1): enables, IEA; IBA

Genes annotated directly: enables, IEA (13):
ACAN, BCAN, HAPLN1, HAPLN2, HAPLN4, HMMR, ITIH2, NCAN, STAB1, STAB2, SUSD5, TNFAIP6, VCAN
